Seizures (part 2 of 2)
Homo sapiens, Harmonizome dataset CTD Gene-Disease Associations

Seizures are an intermittent abnormality of the central nervous system due to a sudden, excessive, disorderly discharge of cerebral neurons and characterized clinically by some combination of disturbance of sensation, loss of consciousness, impairment of psychic function, or convulsive movements. The term epilepsy is used to describe chronic, recurrent seizures. (Human Phenotype Ontology, HP_0001250)

Link: http://ctdbase.org/detail.go?type=disease&acc=MESH:D012640
Set type: disease
Association: gene-disease associations by manual literature curation
Measurement: association by literature curation

Genes, continued:
SPTLC2, CCNH, GALE, CYLD, TNFRSF11A, ANPEP, CFB, FTL, SFRP2, PAWR, SMAD1, TFDP1, SNAI2, POLA1, ALDH7A1, TNFRSF19, PLCD4, OAZ1, SH3YL1, HAPLN1, ITGAX, CS, FLRT2, KCNK2, KRT18,
CALML4, TENT5C, ZMYND8, CYP4F2, SULT1E1, CENPF, ITGAV, VNN1, CIRBP, ALCAM, HADHA, DNAJA1, SMPD3, NCOA3, STC1, FABP2, PLAGL1, PTPRF, MTR, NCOA4, GLB1, CD274, L1CAM, PPM1A, BOK,
NBN, WFDC2, GPAT3, COL12A1, HYOU1, AMACR, HNRNPH1, MRC1, ASPA, RAD23B, KLF5, PTGER4, FEN1, ISLR, MDFIC, CACNA1B, LPIN3, PSMB9, PVR, OSMR, MTTP, FMO5, UBA2, ABCB9, BUB3,
TMED3, CDK14, GYPC, TM6SF1, LAP3, BET1L, DNAJC10, JMJD1C, CHRNB1, CSNK1E, PTER, E2F5, WNT11, CNTN1, KIF5B, SEC62, CYFIP2, SCNN1B, SIAH2, GRINA, DMAC2L, PDCD5, FZD4, DDX5, LAMP1,
FLNC, PLCE1, ATP2A1, DPYSL3, PLP2, HEPH, BAAT, PTPRO, PPP1CB, SEPHS2, SELP, ABCG5, PTX3, AKAP12, HELLS, VTN, F8, BGN, ALDH1B1, LCK, PSMC5, TNFRSF10A, CXCL5, HAMP, DNMT3B,
BRAF, PROM1, PRDX1, PFN2, RGCC, SLC6A13, ADCY7, SLC13A2, GAB1, ATP5IF1, MMD, FXYD5, STX3, NFATC3, PPP1CA, SYT1, BEX3, EFHD2, BAIAP2L1, TRPM4, SEC31A, ABCF2, TIMM17A, MYO5B, DST,
VHL, CCT2, IRF9, EZH1, SLC30A3, RPS9, NR4A3, PTTG1, PLK3, INHBB, SLC25A4, ADAP2, RABGEF1, TAGLN3, MYF5, G6PC3, DHTKD1, REM2, NXPH3, TMEM106C, PROS1, E2F8, HLA-F, SLIT1, THUMPD1,
PEX11A, PNRC1, CYB5B, CAMKK2, HFE, FANCG, HNRNPA1, HDAC3, DDR1, TCF7L2, BMF, RPS7, NFAT5, APOA2, LIPE, CD47, MAP7, FOXM1, MAP3K12, ZFAND2A, ALDH6A1, PRDX3, VEGFB, PRPS1, CHD2,
AOX1, TENT5A, ACOT1, PCCA, NUDC, INPP4B, SGPL1, CMTM6, TK2, RNF145, PFKFB2, TAOK1, IL12RB2, NKX2-1, RPS13, APOBEC1, HEBP1, NAIP, PPM1G, CNP, SEMA4D, ACTC1, CFI, CD80, PRMT1,
ZBTB16, RETN, SFN, GBP2, IFI44, PMEPA1, EIF3A, SLC10A2, MAP2K5, CRK, DICER1, TMT1A, COL7A1, MTHFD1, FCGR2A, GDF10, GZMA, IL16, MYLK, PTH, MOS, LIN7C, ATG3, CRABP1, PPP1R14A,
RGS10, NAB1, MLLT11, UCK2, BMI1, TPP2, PEA15, COL6A1, ALDH1A3, SMAD4, ARRDC3, PAX6, GLO1, PTGIS, AK2, ESRRA, MITF, POLD1, HLA-DQB1, KCNA3, NFATC2, PABPN1, NOVA1, COBL, KCND3,
NASP, AGRN, FADS3, RPS3A, MDM4, DUSP8, GRIN3A, AVEN, S100A11, GNB2, SIRT2, PAX8, AKAP1, COX7B, PTPRE, S1PR3, HEBP2, TCF19, ELF3, IDH3A, PODXL, WBP4, ERO1B, ZC3H13, EYA2,
MIR146A, UGT1A5, RCOR1, BLMH, PTP4A1, CALU, PDHB, HSD17B12, IFI27, SCN5A, SOX18, POU2F1, CSF1R, PFKP, PPAN, RGS8, IGSF1, PPP1R14B, MACROH2A1, CLCN5, CTPS2, EIF4G3, MFSD2A, TMOD1, IL13RA1,
NPR3, PSMC4, COQ8A, NACC1, NKX2-2, CTSC, UGCG, CADPS2, UBQLN1, EDN2, SDHB, PFN1, FLOT1, FNDC3B, NUDT4, MPEG1, ARHGEF3, PAK2, PSME4, PDE4A, NR1D2, DAB2, CLCN3, TIMELESS, SLC25A1,
GM2A, KLHL27, FBXL3, GNPAT, CANT1, SLC26A5, DHCR7, ST6GAL1, SMAD7, TFAM, TIPARP, SYT4, CDC42EP5, KCNA4, SIPA1L1, GRM8, FGF4, SH3GL3, SUMF1, PBX3, ARHGEF12, ORC4, SH3BP2, TMEM47, LYPLAL1,
IFIT3, TTK, TMEM163, SLC38A1, THNSL2, NDUFA13, ABHD1, WNT5B, BSPRY, EHD3, SMC3, KDM4B, SPRY1, KCTD12, WDHD1, PTPN3, TANK, PPP1R3B, SARDH, ADHFE1, MBD1, SLC41A2, BST2, BUB1B, STAT5B,
CSAD, DNAJA2, SLC39A10, DLAT, TREX1, ENPEP, SLC22A12, PPP2R1A, CD83, PECAM1, TRPA1, SDF2L1, POLB, TRAF1, TCP1, HADHB, CISH, EXO1, HK2, ADRA2C, C4B, COX5B, CD28, CHI3L1, EMP3,
GRB14, H19, CMPK2, FSTL1, MID1IP1, ACTR3, MIR195, TYRP1, CACNA1D, CRY1, RPS10, PEPD, LSP1, TAGLN2, SFTPA1, PRKG1, BAG1, PSMA2, ATP5F1C, PLCD1, CHRNA1, CCAR1, UBFD1, WDR26, SLC25A27,
GRM4, CCDC80, TNFSF13, PTPRR, RAB11A, GPM6B, NTHL1, ASRGL1, CYP7B1, ADCY8, SLC6A20, EBPL, FGFR1OP2, RORB, MT1M, GRM3, DGKZ, PARM1, GCSH, DCUN1D4, STRIP2, POLR2F, MUSTN1, MTF2, CAPSL,
ITGBL1, NELFA, GLRA2, EGFL6, CCL20, LPAR1, PLTP, RSAD2, CIDEA, EFNB2, ADH4, PPARGC1B, ZEB1, CTNNA1, CYP4B1, PRODH, ATP1B3, NME2, RETSAT, PTHLH, TMPO, JPT1, SH3KBP1, SLC25A37, NFYB,
RPL5, UBE2D3, APOM, PTGFR, RRAS, DDT, CDH3, PPM1B, PPP2R2A, KIF3A, TRIM28, PCYT1A, GALNT10, MAP3K4, NPTX2, COL15A1, MAGED2, ELK3, SERPINA10, GRB7, PIM3, HAO1, ACSL3, SLC7A1, PSAP,
TGM1, CD69, S100P, NACC2, INSM1, RPS26, AP3M1, PRKX, RNF34, SPHK2, CPSF6, NOD1, CUL5, FKBP3, EFNB3, COX5A, PFKL, CDH13, CD8A, PYGM, TRAF6, GNRHR, TES, HRH3, FAH,
PTN, BLM, MAP4, DAPK3, DKK3, TCF3, EIF2S2, TOMM20, CACNA1A, HES6, RHOQ, ARHGEF7, PCOLCE, CGREF1, PNPLA3, EFNB1, CAMKK1, NIFK, SLFN5, CLCN4, CPPED1, TMLHE, NRIP1, IL33R, CSTB,
TGFBI, ASPM, CFH, HTATIP2, UGT2B15, SLC39A14, NFIA, USP15, CBX7, RGS19, BAIAP2, CPM, CLEC2D, ACAD9, DCTPP1, LGR5, HMGN1, SLC28A2, TUBB4B, SCG5, RBM14, ARHGAP5, ASIC2, ERCC5, CASR,
AXIN2, SPON2, GFRA1, ATP6V1A, KL, XPNPEP3, DNAJC8, CDC25C, IL17A, PIR, NBL1, PLOD3, MAPK6, FBXO30, SCNN1G, OLFM1, SEMA3C, DLGAP4, CPLX2, SSR2, REST, CUX2, SYTL2, FOXO4, SLC25A23,
HRG, NDUFA1, MID1, RALGAPA1, AP2M1, POLD3, ST3GAL2, PLEK2, MFGE8, RND1, AXL, KRT17, UCP3, CAMK2N2, MIR191, GPR6, NCOA1, AS3MT, SLC27A1, ATP8B1, MX2, TUBB2B, RAB31, GATM, ACP5,
LTA, XRCC4, ARPP19, ARL4A, MPZL1, ACSM3, CD81, LPP, PRDM2, SCN8A, ITIH2, PCYOX1, CARD10, NDUFS4, LRBA, RTKN, HBP1, RFC3, GMNN, AHNAK, B4GALNT1, TWF2, IGSF11, DDX27, CUBN,
ELF2, EIF2B1, PRKAG1, STMN3, HPS1, PLA2G6, GART, SKAP2, PERP, RAD23A, RANBP1, NAT2, NCOA2, P4HB, NUSAP1, DNMT3A, CCNF, SESN1, CD74, ERRFI1, CHKA, SLC37A4, ASPH, PPA2, CLPX,
GNG2, TRIM25, AGPAT4, NSFL1C, RDH10, SP4, NRXN3, EIF1AX, WLS, RYBP, PPP1R15B, TMEM98, ANXA11, HNF1B, IL24, OSGIN1, SLPI, ADAM19, SLC25A33, CTSE, PSMD8, STBD1, OMD, SLIT3, CENPN,
CAP2, WNK1, NEU1, CACNA1H, SLBP, PRKAB2, UPB1, HES5, HGD, ADAMTS9, NCALD, PYCR1, TRIM63, AASS, SCN10A, RAI14, COX8A, SYT9, PLEKHG1, ALDH3B1, HNRNPU, GARS1, HDAC5, ALDH18A1, AK3,
SP3, LGALS8, FSCN1, EIF4G2, UGT1A4, MSX1, KIFC1, MELK, BACH1, NPM1, CEBPG, SREBF2, ACOT2, CCL7, CDADC1, SLC38A5, RNF125, SNED1, SYNM, CPZ, UGGT2, ITGB1BP1, NUDT9, FYRD1, TRIM36,
SEC61G, SULT4A1, PDE1B, METTL3, LDB2, PTGR1, NR1H3, PDSS1, MYADM, ABL2, PTRH1, KLHL7, HSPB3, EIF4E2, WAS, GNAL, TOMM70, TFB1M, SLC30A2, EPC1, HEATR1, PRKAG2, PTPRA, RERG, DVL1,
SIVA1, RPN1, RPL37A, KISS1, PIAS1, ARL4D, XPO1, ASGR1, TSHZ1, TNNI2, RALGDS, ATP6AP2, SLC25A13, MXI1, CAMK2N1, LRG1, HBA1, PSMC3IP, CD59, CA3, ADAM1A, TRNT1, ENO2, TERT, PPIA,
MAT1A, SHCBP1, AKR1D1, FCER1G, NAT8, CCN3, CTF1, EIF3B, GK, GPT2, CSNK1D, PER3, FBLN5, NNT, UQCRC1, GZMB, ATP2B4, RPL23, PIM1, PLAC8, SLC4A7, NUP153, S100A13, CKLF, ARHGAP29,
CAV3, DDAH2, TRAF3, TRAF5, HMGN2, DDR2, ATXN1, KRT23, LHFPL6, CLTB, MYOF, ATG7, PEF1, SOWAHA, GRIK4, DDX23, ARHGEF19, HBS1L, TIMM17B, NGRN, ARFIP1, TMPRSS4, MIR99A, SLC38A3, PRMT2,
THOP1, CYP2C18, GALNT7, ATOX1, LDHC, PFDN5, RHPN2, NAA15, P2RY6, RRAGD, BBS4, FRK, TSPAN5, NGLY1, ADAM15, COL27A1, FSTL3, EPHB1, MED17, RAB1A, SLC22A17, PRSS12, PRR16, PCSK1N, GPSM1,
TRPC1, TRPC5, ITGB4, UPP1, CYP3A7, BARD1, DCT, NFKBIE, CDCA7, PFKM, ANK3, DUSP2, HAO2, TDG, CARHSP1, GRK3, NEK6, NTSR1, PGM3, KIF1A, FXYD3, TIPIN, NDRG4, PIGR, CLTC,
COX6B1, MEX3B, SRPX, ITPR2, RBMS1, OLR1, MT1E, KDM1A, ANAPC1, KLC1, KDM2B, HNRNPF, HCRT, SLC14A2, TOB2, ATP5ME, KMO, EXOSC4, FGF5, CNDP2, SLC16A2, MED13L, FNTA, KCNAB1, RPS4X,
SERPINA1, OPTN, ACTN1, CXADR, AGR2, UBB, FGF10, FBN2, CAD, IFNA1, SUCLG1, HLA-G, TMEFF1, DNAJC15, SSR4, SLC6A11, ANGPTL6, GNB4, PKN2, SENP6, SCN2B, SEPTIN8, EIF2B3, GPR88, STX12,
PRRC2A, SDHA, YWHAZ, ABCB7, TMEM134, CPA5, GLB1L, SLC43A2, DCTD, SNX27, HTR5BP, NFASC, KCNIP2, UBE2L3, PPRC1, COX17, TPMT, NDUFA7, HMGCL, PSMA6, MAP1LC3A, ESM1, RRBP1, DPY19L3, PEBP1,
CRABP2, CES3, GSTM5, RGS16, MEF2C, MRAS, FZD2, ANKRD12, MRE11, APLN, BMPR2, FOXN3, DARS1, ATP5PF, REV1, EPS15, CREB5, GABPA, ARRDC4, DDB1, STK17A, DNAJC9, SNRPB, RPS14, PDE1A,
FAIM, SATB1, PANK1, PSMB4, UBE2T, ILF3, RASL11B, ACADSB, GNA12, TIMM10B, PYGB, DDX21, MARCKSL1, SLC16A7, PZP, SON, SQOR, AJUBA, ACOT7, NSF, TOPBP1, KLK3, ZWINT, RACGAP1, SLC17A2,
ABI2, MOBP, ZFP91, RASGRP2, APBB1IP, DVL2, LAD1, PTBP2, NDUFB4, SLCO4C1, NR2C2, TTL, AIF1L, SLC16A11, LRRC8D, RYR3, BICD2, ANO3, ASH2L, YPEL3, NIN, ENDOG, DPYSL2, RAC2, EIF4G1,
BSG, PLN, AKR1A1, CKS1B, TUBB2A, CDC37, RBM24, SPRED1, SH3GLB1, UQCRB, GRM2, CRIM1, SP7, TIMM23, RLIM, SEC63, PARVA, LCAT, GATA6, ABCA2, SCAMP2, MAGT1, CSDC2, MIR15B, CREG2,
PRPF3, STX8, B3GALNT2, FKBPL, C1QBP, PLAA, NOP56, GGH, PFKFB1, CDK5R1, MTHFD1L, CLIP1, SMARCA2, DTYMK, ANP32A, BDH1, FANCD2, SLCO1B3, GBE1, EIF4A2, GLA, SORL1, HPSE, ITGA6, RBP4,
DHRS3, NDE1, MXRA7, GOLT1B, FXYD6, FEM1C, IDH3G, HSPBAP1, CHD1L, ORAI1, GGCX, SCARA3, FMO4, HEYL, QPCT, VAV2, DOCK8, PPID, CHCHD10, KLF7, UBE3A, KNL1, ARHGAP26, REV3L, ABHD3,
SF1, FGF12, CLCF1, RNF4, EVL, SLC3A1, FCGRT, VAMP1, SFXN4, DRAM1, WFS1, PGAM2, UQCRFS1, DNM2, TRIO, ASIC1, CDH17, NOG, ATP5F1E, NHERF1, APRT, BAMBI, EI24, HACL1, GULOP,
SLCO3A1, RPS15, GAS1, RSRP1, PSME1, BLNK, TXNRD2, F5, FGFR3, JAG1, CHST8, HAND2, SHOX2, GNG3, VAPA, AFMID, SDF4, NOL6, REPS1, OSBPL7, DEGS2, RNF152, RBM34, FAU, XRN2,
POMGNT1, TGDS, DLGAP5, H1-2, SERPINA7, IFNGR1, TMSB4X, ANXA6, OXTR, FOXA1, BCAR1, CYP2S1, LAMA3, XRCC6, INMT, HNRNPA3, FRZB, ATP5PD, SET, DPYSL4, IMPDH2, MEOX2, VAT1, ARID1A, GBP1,
MND1, DCX, SPTBN2, LIG4, TRIM27, BAG6, LONP1, SLC25A22, SLC25A24, NXN, AXIN1, PLXNA3, ASB13, RCBTB2, LYSMD2, BZW2, HDGF, ABTB2, AQP8, GLRX3, TOMM40, MATN2, GRK2, COL5A3, MAPK8IP1,
FXYD1, FARSB, NDUFB2, GNAT1, GFPT1, SLC23A1, ENAH, NFE2L3, NDUFS8, SH3BP5, ABHD14B, LY6D, HEY2, AQP9, HSPA1L, ALPI, H3-3B, FUS, DNAJB6, ESPL1, GINS2, NPAS3, GEMIN8, KCNK15, TRAF7,
MRPL27, STX4, MIR206, KATNA1, MTERF2, LRRC8E, CPNE7, ATP12A, GPR83, ATAD2, HDAC4, CAVIN3, RAPGEF4, RIOK3, TRAF4, RPL31, ITIH4, CACYBP, PPBP, SLC16A10, ABCC9, TRAP1, DLC1, CXCL3, SLC31A2,
PKIB, MIR34A, PSMA3, COMTD1, PLA2G1B, PITX2, ANK1, MPZ, BCAT2, PARP14, GOSR2, CDC45, NME7, MYOG, GPM6A, NNAT, TAF9B, DPP3, PCSK1, TRAK2, SNCB, MAMDC2, ARPC4, POU3F1, CELSR1,
GNB5, NELFE, GIT2, RAMP3, HJV, ARPP21, RPLP2, EFNA5, PARP9, ATP6V0E2, GLP1R, LRRN1, UBAC1, IGSF3, CERS6, HDAC10, MAPK15, UBIAD1, FAM171B, YIF1A, SSTR4, ATN1, NEU2, SLC30A6, RSPO3,
ARHGEF5, RBM19, P3H3, EPM2AIP1, CHRD, ANKHD1, HAPLN2, CCNT1, EARS2, METTL6, TXNRD3, RASD2, EFEMP1, P2RY2, KIF2C, UNC5B, GSDME, SERPINB9, RASA1, TUBA1B, TM7SF2, GYS2, POLA2, CD4, UQCRC2,
CAPRIN1, GLI1, HIVEP1, ABCG8, MCM10, TAP2, MAPKAPK3, NFATC1, CKAP4, ATIC, TST, CDC14B, TCF12, NPL, SPAG9, RASSF4, CAPG, DTNA, TRA2A, NDUFA3, H2BC5, H2BC4, SLC39A6, SLC20A2, NCOR2,
FDXR, SLC22A11, KLF13, SNRK, CBFB, TFF2, SELENOM, MUCL1, AP4B1, PEDS1, MED31, LAS1L, CDKN2B, TRIB1, ABLIM3, MIR22HG, KLK8, PXMP4, GABRP, SNN, PCF11, CDC42SE1, TTF2, RPL35A, STRBP,
SLC39A11, FBLIM1, SLC30A7, PJA2, TLE3, ZIC1, PCBP1, ACER2, PLEKHA2, FANCI, COL6A2, RAP1A, ZEB2, ARPC1B, CLDN7, ST3GAL1, TNNC1, RASA2, ORM2, CDIPT, OSBP2, KCNN4, MANSC1, FOXP1, PSMA1,
IFT57, FLOT2, MYO1B, USF1, ATP11C, SCCPDH, SOX3, SF3B3, IL15RA, SIN3A, CNOT7, PELI2, MSI1, LEFTY2, PPT2, PTPN23, SCGB1D2, ANGEL2, RASL12, CSF3, ITGA2B, FANCC, PARD3, DNAJC12, MYOD1,
ENDOD1, CTNND1, EIF3C, CD34, FXYD2, ANK2, STEAP1, VAMP2, DYNC1H1, PSD3, SMPDL3A, ZBTB10, HSPA6, RIPK1, GCHFR, YWHAH, STK11, ACAA1, FZD7, ACADS, TSHR, DBF4, TPM2, CMBL, SLC15A1,
SCARB2, ALOX12, SRSF5, SLCO4A1, HTRA2, FKBP1A, CDCA2, CKAP2, NOLC1, SPAG5, IL7, CCR7, TFF3, HSPA4L, ADAM12, ANAPC5, BCL2L13, SOSTDC1, BRWD1, ADNP, ATOSA, TCF21, FZD6, SCN3B, SBK1,
SGCB, CDR2, CEP57, LARP6, RUVBL2, NR2C1, EHD2, ZCCHC7, PEX2, MYH14, BST1, PIP5K1B, DAG1, EAF2, YBX3, ITGB8, AUH, F12, CSTA, SLC27A5, ACAN, ATP5MC3, CTPS1, MAPRE1, FGF23,
PLEC, TARS1, CRYM, CUL3, ST3GAL6, BZW1, RGS1, IFI30, CCNC, H2BC21, ARHGDIB, MT-CO2, PRIM1, TBXA2R, CLK1, NUF2, CD63, FBXO5, ACTG2, SRSF1, AKAP9, GATA2, ELOVL5, RASSF1, GSTM4,
DUSP4, ADH1C, GLYAT, RLF, CPXM1, MARS2, MIR155, CDK20, PCMT1, CCL26, LDLRAD4, ITPKC, WNK4, HACD4, DDX20, SPEN, FBXO2, APEX2, TSGA10, SYBU, VASH1, SEMA3E, L2HGDH, DNMBP, RAB38,
BCAN, MYH1, TMEM132A, MIR99B, TESK2, TMEM184B, PHF5A, ILKAP, MORF4L1, LAMTOR3, NPVF, FBL, UBE2J1, CHCHD6, RPL9, ONECUT1, HDLBP, SKP2, IPO4, LIMK2, SAR1A, UAP1, GALT, NPDC1, GALR2,
PLSCR4, CD2BP2, PATJ, EFNA3, CHTF18, KCNJ4, SGPP1, AGTRAP, PPP2R5C, CUL1, ACP2, PLEKHA5, TIFA, CCNT2, TBX3, OPLAH, WIPF1, SOCS5, COL13A1, HR, SEM1, FMOD, STX1A, DIPK1C, PSMB1,
HPX, PSMA4, PSRC1, MX1, RPS6KA3, NRAS, HHEX, AGXT, SHANK2, STOM, ERO1A, RANGAP1, COX6C, DDB2, CUX1, CAV2, HHIP, ALDH1L1, ANKRD37, MMP8, PGM1, DBT, KAT2B, FGF8, S100A1,
KIF22, TRPV4, CCT3, RPLP0, YARS1, ARF4, NUP58, GINS1, NGEF, CYP39A1, RAB3D, RPL10A, PLA2G7, CLDN4, IRF7, ELN, PRSS23, NDC80, SYT5, CSHL1, NDEL1, BPNT1, PGPEP1, MOK, EED,
F2RL3, PMM2, CLIC6, CGN, GRM7, GTPBP1, ATP8B2, RPL34, NDUFA9, MYOM1, PRMT5, SLC33A1, MEP1B, CDC37L1, CEMIP2, NHSL1, STYX, UBE2E2, SKIC8, SUGT1, AVPR1B, DCK, YWHAQ, PSMB10, KLK1,
RBPMS, HPGDS, FOXP3, CABLES1, ATXN3, H1-10, KIT, IL1R2, RPL22, PROX1, TNNT1, HNRNPD, TCEA3, SAMHD1, CLK4, PDCD2, PURA, CD302, GPRC5C, RBX1, GPRC5B, NPR2, NUMA1, JCHAIN, MATK,
NECTIN2, TREM2, UCN, CUL4A, CYB5R1, FA2H, COL4A6, HAAO, ING1, SYVN1, HTRA3, ACADVL, SERPINF1, TP53I3, GDA, SLC25A10, PPM1D, ZBTB7A, CAMSAP1, GOLGB1, CNOT12, MTHFSD, ITPKB, SLC35E4, CORO6,
U2SURP, SLC5A11, ATP5MK, DDN, KLRD1, NCAN, RAB11FIP2, POP5, RHNO1, CAPN9, AGER, KLF2, IGFBP6, PPP3CB, PLA2G12A, PLEKHF1, SSR3, JMJD6, NAV2, TFDP2, SGK2, SLC38A4, WWTR1, SPINK1, SLC67A1,
SUMO1, C7, SUCLG2, GSTZ1, PAPSS2, IL7R, IFI35, TMTC2, AQP11, CD58, SEL1L, POLE3, PTPRZ1, ARIH1, PIP4K2A, TYK2, AP1S2, ATP6V0C, ABCD2, SDHD, CAPZB, CLN8, TENM3, SLC44A1, TUSC3,
RBM5, KCNJ1, NEAT1, SIX1, SAP18, DNAJC2, DDX46, SLC35D1, TLE1, LTBP2, IRF2, DAO, CIDEB, MASP2, RPL21, USP3
